# defense response to Gram-positive bacterium (GO:0050830)

Organism: Drosophila melanogaster
Source: FlyEnrichr library GO Biological Process 2018
Set type: genes annotated to a Gene Ontology biological process

Genes (55):
AttA, AttB, AttC, AttD, BomBc1, CecA1, CecA2, CecB, CecC, CG13551, CG30098, CG33493, Coq2, Def, Dif, DptA, DptB, Dro, eater, edin, GNBP1, Gprk2, grass, Listericin, modSP,
Mtk, Myd88, Pebp1, PGRP-LA, PGRP-LB, PGRP-LC, PGRP-LD, PGRP-LE, PGRP-LF, PGRP-SA, PGRP-SB1, PGRP-SB2, PGRP-SC1a, PGRP-SC1b, PGRP-SC2, PGRP-SD, PPO1, PPO2, psh, SPE, SPH93, sphe, sphinx1, sphinx2, spirit,
spz, Tep3, Tl, TotM, wntD
